EVX2 (even-skipped homeobox 2)
Homo sapiens, ChEA3 tissue library, lymphatic

Content: genes co-expressed with the factor in samples of this tissue

Co-expressed genes (300):
OR4C14P, RP11-537H15.4, MOB1AP2, CTD-2355J17.2, ATP6V0CP2, RP11-746P2.6, HNRNPRP2, OR9I3P, OR4A2P, RPL7P53, KRT18P46, GS1-304P7.2, IL9, C2orf78, IL3, RP11-455J15.1, RP11-787D11.1, RP11-252O18.3, BEND7P1, OR2W5, NDUFB4P5, KRTAP4-1, RP11-665E10.5, SPMAP2L, AC024082.3,
HMGB1P15, RP11-641C17.4, EIF3KP1, AC010878.3, SOD1P2, SS18L2P1, OR1E2, LOC102723475, XXBAC-BPGBPG34I8.1, PHB2P1, H2AZP5, SNRPCP14, AP000322.53, CH507-396I9.3, KATNBL1P2, AC008069.2, RP11-312J18.7, GPR84, RP11-361F15.5, RP11-758G22.2, UBTFL8, ELOCP29, RP11-496I2.4, IL13, RP1-15D7.1,
AC006116.13, RP3-428A13.1, RP11-441A11.1, RP11-114H7.2, AC012512.1, AC011513.3, RP11-355I22.8, RP11-204M4.1, RPL29P28, RP11-476M19.1, RPS18P1, RP11-69L16.3, KB-1582A10.1, CCR1, BGLAP, RP11-1166P10.7, PYDC1, RP5-908D6.1, ALOX15P2, RP11-395L14.17, IL31RA, IL5, H2AC2P, SUB1P2, RAD51AP2,
RP11-423F24.3, RP5-854E16.2, HMGN2P11, RP11-815J4.5, GRPEL2P3, RP4-791K14.2, RP11-345E19.2, CTD-2060C23.1, SIRPD, AKR1B1P7, CADM2, RP11-411G7.2, AC133965.1, MED28P1, TKTL1, ADIPOR1P2, CLEC6A, RP11-1006G14.3, HIGD1AP18, KCNE1, MINDY1, RPL5P34, GRIK4, OPTC, RP11-75L1.6,
ILF2P2, NDUFB4P2, WARS1, HSPA8P8, RP11-632K20.6, RP11-485C11.1, RP11-395C17.1, TDGP1, PAICSP3, RPS16P8, DUX4L34, CTD-2323K18.2, RPSAP24, GOLGA8T, GOLGA8EP, LIMK2, GOLGA8N, RP1-72A23.3, RPL35AP15, PKP4P1, CRYBA4, DPP3P2, HNRNPCP4, RP11-546B8.1, AC005189.6,
NDUFB10P2, KLRC1, RP5-1097F14.1, AC006153.3, AC017081.2, CHCHD2P3, TRGVA, HNRNPA1P11, RP11-550I15.1, HNRNPCL2, GYG1P1, MTCYBP27, UBE2DNL, GOLGA8R, RIMKLBP1, RP11-151H2.3, RP11-582E3.4, CORO7-PAM16, RP3-509I19.6, RP11-216M21.8, CTB-158E9.2, CTC-571O20.1, ELOCP22, CEND1P1, B4GALNT3,
CEACAM1, COX6B1P4, AC005682.6, GAPDHP52, RP11-565H13.3, RPL12P39, GLRXP1, NKG7, ILF2P1, ANXA3, RP11-45P15.2, TRAV34, RP13-34L8.8, RP11-57B24.2, RP11-266E8.2, RANP4, DEFB112, GCSHP4, CTA-268H5.9, RP11-524C21.1, RP5-1128N12.2, TRHR, ALOX5AP, ELOBP1, GOLGA8IP,
CHCHD2P8, RP11-359P18.8, GPR179, SNRPEP5, RP11-143E21.1, RP11-493E3.2, CABYRP1, RP11-667M19.4, ALG1L14P, UBTFL3, OSTCP6, SNRPCP2, RP1-215K18.4, RP11-365H23.1, NPAP1P7, PGD, SLC26A4, RCC2P3, NPY2R, GLRXP3, TERF1P4, RPS4XP17, ADGRG3, RPS26P4, RP11-81A1.3,
RP11-109E12.4, RP11-393N21.1, RP11-313I2.13, POM121L13P, DNAJA1P1, PRDM13, VN1R31P, UBE2V1P10, RP6-29D12.2, PGAM1P12, HTR3E, GLUD1P9, TPI1P4, IL33R, TRIM64DP, RP11-178D12.2, RP11-715F10.6, PKMP4, AC012075.1, VN1R66P, SCGB1D5P, BTF3L4P3, RP11-449J3.3, RP11-515C16.7, IL2RB,
OR4A6P, PPP6R2P1, KLF17, RP11-21G20.4, RP11-70F11.2, VN1R74P, IRAK2, XXBAC-B33L19.10, RP11-344L13.1, GRXCR2, RP5-965K10.3, AC079112.1, RPS4XP1, HPRT1P3, RP11-802O23.4, RP11-119H12.1, GCSHP2, CYP2A7P1, OR4K8P, KRT127P, AP000647.3, RP11-62H7.3, FAM47DP, RP11-429O2.1, AF003529.2,
RP11-791G16.4, CARS1P1, HS6ST2, AC152010.1, RP11-960H2.1, DUX4L9, GPR87, GOLGA8J, TREM1, CIMIP2B, MTND5P4, CAPSL, ENPEP, RP11-692E14.1, APBB2, NPM1P41, RAB9AP1, RAB9AP3, MTND1P28, ZNF736P5Y, OR7E25P, C8orf74, AC009477.7, RP11-95P2.4, EIF3KP3,
CTD-2057J6.1, XRCC6P5, ABC9-43961700F1.1, RP11-408E5.6, OR6D1P, SPANXA1, SPANXA2, SRRM1P2, IVNS1ABP, ARAFP2, RP11-118H4.3, SPATA31E2P, AC005034.2, KRTAP13-1, RP11-1017G21.3, KRTAP10-4, RP11-93H10.1, RP11-495P10.9, RP11-453E17.4, RP11-155G14.1, AC015849.14, MTATP6P18, GPR139, RBMX2P2, ABHD17AP9
